Gene set: Thyroid cancer follicular
Species: Homo sapiens
Database: Enrichr library Rare Diseases GeneRIF ARCHS4 Predictions
Set type: genes associated with a disease
Resource: https://www.ncbi.nlm.nih.gov/gene/about-generif

Genes (200):
ABCC1, ABL1, ACTN1, ACTN4, ADAM15, ADAM9, AKT1, AKT1S1, ANKRD52, ANO6, ANXA11, ANXA5, APH1A, APLP2, ARHGEF11, ATP13A3, B4GALT5, BCL3, BCL9L, BLTP2, CALR, CANT1, CAPN1, CAPN2, CAPNS1,
CAST, CD151, CDC42BPB, CENPB, CERS2, CHMP4B, CHPF2, CLIC4, CLPTM1, CNOT12, COPG1, CRTAP, CTNNA1, CYFIP1, DLST, DNM2, ECE1, EHD1, EHD2, EHD4, EIF3B, EIF4G1, ELF4, ERF, ERGIC1,
ETF1, EXT1, EXT2, FAM120A, FLII, FLNA, FOSL2, FRMD6, FURIN, GALNT2, GANAB, GCN1, GNB2, GNG12, GNS, GPR107, GRINA, GRN, HDGF, HDLBP, HMGXB3, IER3, IGF2R, IL13RA1, INF2,
INPPL1, IRAK1, ISY1-RAB43, ITGA3, ITGB1, ITGB5, ITPKC, ITPR3, KDM5C, KIRREL1, LAMC1, LAMP1, LASP1, LGALS1, LMNA, LRP10, LRRC59, MAPKAPK2, MGAT1, MGAT4B, MINK1, MMP14, MOGS, MVP, MYH9,
MYO1C, MYO1E, MYOF, NACC1, NAGLU, NDST1, NFE2L1, NIBAN2, NOMO1, NOP9, NOTCH2, NT5E, NUCB1, OGFR, OSMR, P4HB, PACSIN2, PALM2AKAP2, PDIA3, PHRF1, PI4K2B, PICALM, PIEZO1, PKM, PLCB3,
PLEKHM2, PLXNB2, PNPLA6, PPARD, PTPN1, PVR, PXDC1, PXN, RAB1B, RAB35, RAB5C, RAD23B, RARG, RER1, RHOC, RPN1, RPS6KA4, RRBP1, S100A11, SBNO2, SCAF1, SDC1, SDC4, SDF4, SEC16A,
SEC61A1, SEPTIN9, SHC1, SLC12A4, SLC16A3, SLC27A4, SLC39A7, SLC4A2, SMG5, SNX33, SNX9, SPHK1, SPSB1, SQSTM1, SRXN1, STEAP3, SUPT6H, SURF4, SZRD1, TAOK2, TBC1D9B, TFE3, TGOLN2, TICAM1, TJP2,
TLN1, TMBIM1, TMEM127, TMEM63B, TNFRSF12A, TNIP1, TNS3, TPD52L2, TPM4, TRAF7, TRAM1, TRIM25, TRIP10, TRIP12, TSPAN4, TUBB6, U2AF2, UBE2Z, UBE3C, UPF1, WDR1, YKT6, ZC3H12A, ZC3H7B, ZDHHC5
